# Supramammillary nucleus, lateral part

Organism: Mus musculus
Source: Enrichr library Allen Brain Atlas
Set type: genes expressed above or below the brain average in a brain structure
Resource: http://www.brain-map.org/

Up-regulated or higher (301):
A1bg, Aadat, Acrv1, Actl7b, Adam28, Adamts2, Adcyap1, Adm, Afm, Aida, Akr1b10, Alppl2, Amdhd2, Anks6, Anxa1, Apln, Aqp7, Arg1, Arhgap6, Armcx3, Arpc1b, Art4, Asb15, Asb9, Asf1b,
Avpr1a, Baiap2l2, Bdnf, Bet1, Bgn, Birc3, Bloc1s1, Bmp10, Bpifa3, Brd1, Btn2a2, C1galt1, C1ORF146, C1qtnf6, C2, C2ORF47, C2ORF49, C2ORF80, C4ORF33, C6ORF211, C9ORF171, Cabp4, Capn9, Cartpt, Cav1,
Ccl2, Ccne2, Cd180, Cd19, Cd320, Cd44, Cd74, Cdc14a, Cdc42ep5, Cdca7, Cdhr2, Cdk18, Cdk20, Cenpn, Cenpq, Ces4a, Chrdl1, Chrm5, Chrnb1, Chtf18, Cish, Clcc1, Cldn7, Clic6, Cmklr2,
Cmtm8, Cnga2, Col11a1, Col19a1, Col4a1, Col4a2, Cox16, Cp, Cpxm1, Crebzf, Crip3, Crybg2, CSHL1, Cst5, Ctxn2, Cxcl10, Cxcl13, Cpn1, Cyp26a1, Daxx, Dcn, Dennd2b, Dmrtb1, Dnajb13, Dnase1l3,
Dppa4, Duoxa1, Dusp2, Edem1, Efcab5, Egf, Emg1, Emp3, Eng, Enpp1, Entpd1, Eps8l1, Ercc8, Erg, Etaa1, Ezh2, Fabp5, Fah, Fam161b, Fam181b, Fam76b, Fastkd5, Fgb, Fgf21, Fgf3,
Foxa1, Foxb1, Foxl1, Frg1, Ftcd, G6pc1, Gdpd3, Gemin4, Ghdc, Ghrhr, Gpatch2, Gpr22, Gpx7, Grm2, Gsta3, H2az2, Hacd1, Hand1, Hdc, Hes7, Hgd, Hif1a, Hmgcs2, Hoxa10, Hoxd10,
Hpx, Hyal1, Hyal3, Idh2, Igbp1, Igf2, Igsf10, Igsf6, Il6ra, Ino80c, Isl2, Itln1, Jph2, Kcnh8, KIAA1804, Klk10, Kpna7, Lair1, Lamb2, Lgals3, Lin28b, Lin9, Tgs1, Lrch1, Lrit1, Lrrc10,
Lysmd3, Mageb16, Mapk1ip1l, Ebf3, Mb, Me2, Meox1, Mkrn1, Mlf1, Mogat2, Morn3, Mpzl2, Ms4a8a, Mst1, Muc13, Mybpc2, Mycbpap, Myh7, Myl9, Mylk, Nags, Nfil3, Nhlh1, Nhlh2, Nipsnap3a,
Nkg7, Nlrc4, Nmral1, Nmrk1, Noxo1, Ntsr1, Nup155, Nupr1, Nyx, Oasl2, Or51i2, Or6s1, Pabpc4, Parvg, Pdgfrb, Peli2, Ggt1, Phospho2, Pigl, Pilra, Pitx2, Pkp3, Pla2g10, Pla2g4c, Pla2r1,
Plekhf2, Pnpla2, Pold2, Ppm1n, Prom2, Prss50, Pts, Pwp1, Pyy, Rab30, Rab44, Rbmx2, Rgs1, Rhoc, Rnase4, Rnf135, Rpp21, Rps27l, Rwdd4a, Ryr3, Samhd1, Scamp4, Scn7a, Sell, Selp,
Sema4a, Serpina11, Serping1, Slc16a10, Slc17a2, Slc25a24, Slc5a11, Slc5a2, Slc6a3, SLCO1A2, Smad2, Smpd2, Sncaip, Spaca7, Stab1, SULT1C3, Sypl2, Tac2, Tap2, Tbrg4, Tdrd7, Tm9sf4, Tmc6, Tmem145, Tmem184b,
Tmem79, Tmem89, Tmprss11a, Tmprss11d, Tmtc4, Top3a, Trim27, Ttll12, Twsg1, Tyrp1, UGT1A4, Unc119, Ung, Upk1b, Vkorc1, Vwa1, Wdr55, Wee2, Wif1, Xpc, Ydjc, Ythdf2, Zdhhc4, Zfp354a, ZNF454

Down-regulated or lower (300):
Abhd6, Abo, Abraxas1, Acox3, Acvr1c, Ada, Adcy1, Adcy9, Add3, Adgrg7, Aloxe3, Ankrd7, Apcs, Apex1, Asprv1, Asxl1, Atg14, Bag5, Barx1, Bcl2l15, Bcor, Bfsp1, C10ORF107, C16ORF46, C18ORF8,
C19ORF18, C2ORF43, C3ORF18, C3ORF20, C9ORF117, Ccdc110, Ccdc121, Ccdc60, Ccdc87, Ccdc91, Ccdc92, Cd40lg, Cd8a, Cdk8, Cdkn2a, Ces5a, Cfap184, Cfap53, Chm, Chpf, Chst2, Cited1, Clcnka, Cpne4, Crebbp,
Csad, Cuedc1, Cul9, Dcbld2, Dcst1, Ddhd2, Dedd2, Dgke, Dgki, Diaph1, Dixdc1, Dnai1, Dpf3, Dpm1, Dpy19l4, Dync2i1, Eef1akmt2, Eif2ak1, Eif5b, F2rl3, Fbxl15, Fbxw7, Fem1c, Fktn, Foxa3,
Foxi2, Foxk1, Fstl4, Gatad2a, Gdnf, Gemin8, Gimap6, Glcci1, Gmppa, Golga1, Gpatch1, Gpbar1, Gpkow, Gpr135, Gpr141, Gramd1b, Grap, Gtf2a1, Gtpbp3, Gtsf1l, Hars1, Hira, Hivep3, Hkdc1, Hsf1,
Hspbap1, Htr1b, Ier5l, Ifngr1, Ift122, Ift20, Il13, Il18rap, Irs2, Isg20l2, Jagn1, Jmjd1c, Jph1, Kcnab1, Rbp2, Khnyn, KIAA0196, KIAA0586, KIAA1407, KIAA1549L, Kif2b, Klf12, Klf13, Klhdc1, Klk8,
Krt12, Krt75, Laptm4b, Lcn6, Lgi1, Lin28a, Lipc, Lmnb1, Lmo1, Lmtk2, LOC100652824, Lrrn4, Lrp12, Lrriq3, Lzts1, Manea, Map2k7, Map3k10, Marchf9, Mcl1, Med20, Mefv, Meis2, Mettl1, Mfap3l,
Mfsd8, Mnat1, Mreg, Mrpl30, Msn, Mstn, Mtdh, Mtpap, Myf5, Naa30, Naaladl1, Ncapd3, Ndufa8, Ndufb11, Ndufb6, Nit1, Nploc4, Npm3, Nptx1, Nsmce3, Nsun7, Nup188, Nup214, Oaz3, Oit3,
Olfm4, Ormdl2, Pacsin3, Parp1, Pcdhb6, Pdcd2l, Pde10a, Pds5a, Pdzd2, Peds1, Pgp, Phip, Phospho1, Pigw, Pin4, Pkp2, Plekhg4, Pnpla5, Pold3, Poli, Pon2, Ppp5c, Prkd1, Prrt3, Prss46,
Psmd12, Pspn, Pwwp2b, Rab4b, Ralgps1, Dsc1, Rhobtb1, Ripk1, Rnf157, Rnf20, Rnf4, Rnf5, Rpf1, Rrm2, Rrp9, Rtn4r, Runx1t1, Safb2, Sall2, Scfd1, Sclt1, Sctr, Scube2, Scyl3, Sertad2,
Sgcd, Sgpp2, Sgsh, Slc17a7, Slc25a40, Slc26a9, Slc29a2, Slc30a3, Slc38a9, Slc45a4, Rft1, Slit3, Snip1, Sorbs1, Spred2, Srsf4, Stac, Stard3, Stk10, Rp2, Svopl, Syde2, Tbc1d2, Tbc1d30, Tctn2,
Tdp2, Tent4a, Tfap2a, Thsd7a, Tlk1, Tmem102, Tmem129, Tmem134, Tmem167b, Tmem170, Tmem41a, Tmem63b, Tnfrsf13b, Togaram1, Tpcn1, Trim11, Trmt61a, Trpa1, Trpv2, Tsen15, Tsen54, Ttc33, Ttll4, Twist1, Tyw1,
Ubxn4, Ufd1, Unc50, Usp26, Usp44, Virma, Vps13a, Wasf2, Wbp11, Wdfy2, Wdr64, Wnk4, Wscd2, Ybx2, Yipf3, Zan, Zdhhc8, Zfand1, Zfp296, Zfp367, Zfp62, Zfp668, Zfp775, Zfp804a, Zp3
